IL12 Antitumor Effect is Blocked in Cancer
Homo sapiens, Enrichr library Elsevier Pathway Collection

Set type: genes taking part in a curated pathway
Resource: http://www.transgene.ru/disease-pathways/

Genes (10):
- FASLG (Fas ligand)
- GZMA (granzyme A)
- GZMB (granzyme B)
- IFNG (interferon gamma)
- IL10 (interleukin 10)
- JAK2 (Janus kinase 2)
- PRF1 (perforin 1)
- STAT4 (signal transducer and activator of transcription 4)
- TGFB1 (transforming growth factor beta 1)
- TYK2 (tyrosine kinase 2)
